# DNA-templated transcription elongation

Organism: Candida tropicalis MYA-3404
Source: Gene Ontology annotations
Aspect: biological process
Evidence codes: IEA electronic annotation

The extension of an RNA molecule after transcription initiation and promoter clearance at a DNA-dependent RNA polymerase promoter by the addition of ribonucleotides catalyzed by an RNA polymerase.

Genes annotated directly (1):
- SET2 (histone methyltransferase): acts upstream of or within, IEA

Further genes annotated to more specific terms (2):
- SPT6 (chromatin-remodeling histone chaperone)
- CDC68 (chromatin-remodeling protein)

Identifier: GO:0006354
Synonyms: DNA-dependent transcription, elongation; DNA-templated transcription, elongation; transcription elongation, DNA-dependent; transcriptional elongation, DNA-dependent
Parent terms: is a RNA biosynthetic process; part of DNA-templated transcription
Child terms with annotated genes: transcription elongation by RNA polymerase II (2)
